Organism: Homo sapiens
Source: Enrichr library Rare Diseases GeneRIF Gene Lists
Set type: genes associated with a disease
Resource: https://www.ncbi.nlm.nih.gov/gene/about-generif

Genes (107):
ABCB4, ADIPOQ, ADNP, APOC1, APOC3, AR, BCAT1, CALCA, CANT1, CARMIL1, CAT, CDC73, CDH2, CDKN2A, CEP120, CFAP410, CFAP57, COL1A1, CPB2, CPLANE1, CREBBP, CRMP1, CSPP1, DCHS1, DNMT3B,
DYNC2H1, DYNC2I1, DYNC2I2, DYNLT2B, EFCAB7, EVC, EVC2, EXOC4, FAT4, FBN1, FGD1, FLCN, FOXC2, FRAS1, FREM2, FSHR, GATA1, GCKR, GGT1, GHR, GLI1, GNAS, GRHL3, HLA-A, HLA-B,
IFT172, IFT57, IFT80, IGFBP2, IKBKG, IL10, IL2, IL6, IRF6, KIAA0586, KLF4, LEP, LINC01587, LRP5, MICA, MIF, MORC3, MPO, MYL4, NFKB2, NME1, NME2, NOL4, NR3C1, NRAS,
PDZK1, PEX6, PMS2, PON1, PTPN11, RBP4, RIPK4, RPL11, RPS19, SCAR3, SCARF2, SLC16A9, SLC22A11, SLC26A4, SLC52A1, SLC52A2, SLC52A3, SOST, STK32B, TFAP2A, TGFB1, TMC1, TNF, TNFRSF1A, TP53,
TSHB, UBQLN1, UNC13D, WDR35, WFS1, WHRN, WNT1

Set: Van Benthem-Driessen-Hanveld syndrome
